Phenotype: resistance to chemicals: decreased (carvacrol)
Species: Saccharomyces cerevisiae S288C
Database: Saccharomyces Genome Database phenotype annotations
Parent terms: is a resistance to chemicals: decreased

Genes whose perturbation gives this phenotype (1):
- VMA2 (H(+)-transporting V1 sector ATPase subunit B): null, classical genetics PMID:20921304
